Organism: Mus musculus
Source: Mouse Genome Informatics, Mammalian Phenotype annotations of single-gene genotypes

Genes whose perturbation gives this phenotype (5):
- Eya1 (EYA transcriptional coactivator and phosphatase 1): Eya1<bor>/Eya1<bor> PMID:10072433
- Kcne1 (potassium voltage-gated channel, Isk-related subfamily, member 1): Kcne1<tm1Sfh>/Kcne1<tm1Sfh> PMID:8982171
- Myo6 (myosin VI): Myo6<chl>/Myo6<chl> PMID:23485424
- Pax2 (paired box 2): Pax2<tm1Pgr>/Pax2<tm1Pgr> PMID:8951055
- Slc12a7 (solute carrier family 12, member 7): Slc12a7<tm1Tjj>/Slc12a7<tm1Tjj> PMID:11976689

Phenotype: absent organ of Corti
absence of the highly specialized epithelium in the floor of the ductus cochlearis
Identifier: MP:0000044
Synonyms: absent acoustic papilla; absent spiral organ
Parent terms: is a abnormal organ of Corti morphology
